LGG vs GBM
Homo sapiens, Enrichr library Enrichr Users Contributed Lists 2020

Set type: gene lists contributed by users
Resource: https://maayanlab.cloud/Enrichr

Genes (513):
ABHD3, ACACB, ACAD9, ACKR4, ACOT11, ACOT13, ACOX2, ACTR10, ADAM10, ADAMTS10, ADAMTS14, ADGRF4, AGR2, AGT, AIFM1, AIP, AKNAD1, ALCAM, ALDH1A2, ALDH9A1, ALPK3, AOC2, APOO, AQP11, AQP3,
AQP8, ARID5B, ARL3, ART4, ASRGL1, ATAD1, ATG14, ATXN10, B3GALT2, BARHL2, BATF3, BCAR3, BFSP2, BMX, BORCS8-MEF2B, BRMS1L, BTF3, C1QL1, C2CD4B, CA1, CA8, CACUL1, CADM1, CAPNS2, CARMIL1,
CASD1, CAV1, CBLB, CC2D1A, CCDC152, CCDC74A, CCDC74B, CCDC8, CCDC87, CCDC89, CCL17, CCL19, CCL21, CCL24, CCT6A, CDC42BPA, CDC50CP, CDK5RAP2, CDK8, CEACAM1, CEACAM5, CEACAM6, CEACAM7, CENPF, CEP19,
CEP290, CHAF1B, CHCHD2, CHCHD2P9, CHST4, CIRBP, CISD1, CLU, CNN1, COG3, COL4A6, COL7A1, COMT, COQ6, COQ8A, CPZ, CRYGA, CSN1S1, CST11, CST9, CST9L, CST9LP1, CTAG1A, CTAG1B, CWF19L1,
CXCL1, CXCL2, CXCL3, CYP2A13, CYP2A6, CYP2A7, CYP3A5, DCDC2C, DCHS2, DDIT4L, DDT, DDTL, DEFB106A, DEFB106B, DEK, DIMT1, DLEC1, DNAH11, DNAJC12, DNASE1L1, DOCK10, DRC10, DRC9, DSC1, EAF2,
ECT2, EEF1G, EFCAB5, EFHC2, EIF4EBP3, EIF4G1, EIF5A2, ENKUR, EPB41L4A, EPHX2, ERCC6L, EVC2, EYA2, FABP9, FAM151A, FAM47A, FAM47B, FAM47C, FAM47DP, FANCC, FCN1, FCN2, FGGY, FIGN, FSTL3,
GBP1, GBP2, GBP3, GDNF, GDPD5, GGT5, GLRA4, GMFB, GMPR, GNAT1, GPALPP1, GPX2, GRK5, GRTP1, GSTO2, GTF2E1, GTF2F2, GUCA2B, HAGHL, HAO1, HAP1, HBE1, HEPH, HERC4, HEXIM1,
HMGB2, HMMR, HNRNPDL, HOXB5, HOXB8, HOXD11, HS3ST4, HTR1A, HTR4, HYDIN, IDH2, IFIT1, IFIT1B, IFNL1, IFNL2, IFNL3, IFT57, IFT70A, IFT70B, IGFALS, IL13RA2, IL17RC, IL1R1, IL3RA, INHBA,
IQCJ, IQSEC2, IQUB, ITGA6, ITK, JAML, KCNF1, KCNU1, KCTD4, KIF14, KIF18A, KIF20A, KIF24, KIF2B, KIF4A, KIF4B, KLHDC2, KLHL26, KLK7, KRT20, KRT28, KRT33A, KRTCAP3, LAMA1, LCE1B,
LCE1C, LCE1E, LDAH, LDLRAD1, LEFTY2, LEKR1, LGALS4, LGALS9, LGALS9B, LGALS9C, LINGO2, LTC4S, LYSMD2, MAGI2, MAGIX, MAJIN, MAPK4, MCM3, MEDAG, MEF2B, MEIS3, MEIS3P1, MEIS3P2, METAP1, MGAT4D,
MIR711, MKNK2, MMS19, MMS22L, MR1, MROH7, MRPL43, MS4A15, MSI2, MSRB3, MSS51, MT1X, MT2A, MTIF3, MTMR6, MTTP, MUC5B, MYOG, MYPN, NAA30, NCOA3, NDUFAF3, NGF, NLRP14, NOX1,
NPHS1, NPPA, NR0B2, NSMCE4A, NUGGC, NUP107, NWD1, OGDH, OPLAH, OR10AD1, OR10T2, OR13A1, OR13C8, OR14C36, OR1J1, OR2B6, OR2K2, OR2T12, OR2T33, OR2T8, OR4F15, OR51F2, OR5K3, OR5M3, OR6B2,
OR9Q1, P2RY4, PABPC4L, PAN3, PAPOLB, PAQR4, PARN, PASK, PATJ, PCBP3, PCDHB1, PCDHB13, PCDHB14, PCDHB7, PCDHB8, PCDHGA1, PCYT1B, PEX10, PGM2L1, PHEX, PHKA1, PIGH, PIGR, PIH1D2, PIK3C2B,
PIK3R3, PITPNB, PLAC8L1, PLAU, PLPP4, PLXNC1, PODNL1, POFUT4, POLL, POU4F2, POU5F1, POU5F1B, PPP1R15B, PPP1R3D, PPP2R1B, PRAF2, PRCP, PRKAR1A, PRPS1, PRR11, PRR32, PRR35, PRSS33, PRUNE2, PSG1,
PSG3, PSG4, PSG6, PSG7, PSG8, PSG9, PSMB11, PSMC3IP, PSPH, PTCHD4, PTEN, PTGR1, PTP4A3, PTPRE, PTTG1, PTTG2, PTTG3P, RABL3, RAG2, RASL12, RFC5, RGS20, RHBDD1, RHOXF1, RIBC1,
RIPPLY2, RIPPLY3, RNASE13, RNASEL, RNF223, RORB, RPL13, RPL15, RPL34, RPL37, RPL37A, RPL37AP8, RPLP2, RPS29, RPS5, RPS9, RRP7A, RRP7BP, RTCB, RUFY3, RUMY1, RUMY2, RUMY3, RUMY4, RXRG,
S100A5, SACK1D, SAXO6, SBSPON, SCARA3, SCFD1, SEC14L1, SELENBP1, SELP, SERF1A, SERF1B, SERP2, SFXN4, SH3BGR, SH3BP5, SIDT1, SIGMAR1, SLC16A1, SLC22A2, SLC25A27, SLC25A35, SLC25A43, SLC25A51, SLC25A52, SLC39A8,
SLC39A9, SLC5A2, SLC5A5, SLC6A13, SLC6A16, SLC7A14, SLITRK3, SMARCA1, SMARCD3, SNN, SPA17, SPACA9, SPAG4, SPATA31F1, SPATA31F2P, SPATA7, SPECC1L, SPEM1, SPIC, SPICE1, SRRD, SRSF6, ST3GAL4, STAMBPL1, STEAP4,
STRC, STRCP1, SUGT1, SUV39H1, SWT1, SYAP1, TBL1X, TBL1Y, TCF19, TCTA, TDRD3, TEKT3, TEX19, TFE3, TH, TIAL1, TINAG, TMED6, TMEM174, TMEM229A, TMEM260, TMPRSS4, TNFRSF21, TNFSF12, TNFSF12-TNFSF13,
TNFSF13, TNFSF18, TNIP3, TNP2, TRAF3IP2, TRAM2, TRIM29, TRIML1, TRPM8, TRPS1, TSPAN11, TTC12, TTC23L, TTC24, TTC34, TTC9, TTK, TXLNB, TYRO3, UBQLNL, UNG, USP12, VCP, VIPAS39, VPREB1,
VPS26A, WNT4, YBEY, ZBED6, ZFP2, ZFP42, ZIC3, ZNF22, ZNF286A, ZNF286B, ZNF367, ZNF518B, ZYG11A
